Organism: Homo sapiens
Source: Harmonizome dataset CORUM Protein Complexes
Set type: protein complex
Association: protein-protein complex associations from curated complexes
Measurement: association by literature curation

Genes (10):
- ASF1A (anti-silencing function 1A histone chaperone)
- ASF1B (anti-silencing function 1B histone chaperone)
- CHAF1A (chromatin assembly factor 1 subunit A)
- CHAF1B (chromatin assembly factor 1 subunit B)
- H3C1 (H3 clustered histone 1)
- H4C15 (H4 clustered histone 15)
- HAT1 (histone acetyltransferase 1)
- IPO4 (importin 4)
- NASP (nuclear autoantigenic sperm protein)
- RBBP4 (RB binding protein 4, chromatin remodeling factor)

Gene set: Histone H3.1 complex
Link: http://mips.helmholtz-muenchen.de/genre/proj/corum/complexdetails.html?id=1149
